negative regulation of inner ear receptor cell differentiation (GO:2000981)
Mus musculus, miEAA, GO Annotations indirect mature

microRNAs (6):
mmu-miR-146a-5p, mmu-miR-1a-3p, mmu-miR-219a-5p, mmu-miR-23b-3p, mmu-miR-7b-5p, mmu-miR-9-5p
